positive regulation of transcription by RNA polymerase II
Dictyostelium discoideum, Gene Ontology annotations

Any process that activates or increases the frequency, rate or extent of transcription from an RNA polymerase II promoter.

Identifier: GO:0045944
Synonyms: activation of transcription from RNA polymerase II promoter; positive regulation of transcription from Pol II promoter; positive regulation of transcription from RNA polymerase II promoter; stimulation of transcription from RNA polymerase II promoter; up regulation of transcription from RNA polymerase II promoter; up-regulation of transcription from RNA polymerase II promoter
Parent terms: is a regulation of transcription by RNA polymerase II; is a positive regulation of DNA-templated transcription
Regulates: positively regulates transcription by RNA polymerase II
Child terms with annotated genes: positive regulation of transcription elongation by RNA polymerase II (5); positive regulation of transcription initiation by RNA polymerase II (7)
Aspect: biological process
Evidence codes: IBA biological aspect of ancestor; IEA electronic annotation; ISS sequence or structural similarity

Genes annotated directly (7):
- DDB_G0267968 (hypothetical protein): involved in, IEA
- gtf2f1 (transcription initiation factor IIF subunit alpha): involved in, ISS
- med1 (hypothetical protein): involved in, IEA
- nfyB (hypothetical protein): involved in, IEA
- srfA (MADS-box transcription factor): involved in, IEA; IBA
- srfB (hypothetical protein): involved in, IEA; IBA
- srfC (hypothetical protein): involved in, IEA; IBA

Genes annotated directly: involved in, IBA (43):
cycC cycK DDB_G0267556 DDB_G0268102 DDB_G0268502 DDB_G0269810 DDB_G0269936 DDB_G0271052 DDB_G0272534 DDB_G0276125 DDB_G0276677 DDB_G0277197 DDB_G0277687 DDB_G0278209 DDB_G0279979 DDB_G0280119 DDB_G0281251 DDB_G0282187 DDB_G0283357 DDB_G0283749 DDB_G0283797 DDB_G0285031 DDB_G0285205 DDB_G0286539 DDB_G0288087
DDB_G0289861 DDB_G0290989 DDB_G0291432 DDB_G0293544 gcn5 gtaQ gtaT gtaX isw med25 mip1-1 mip1-2 mybA mybAA mybD mybF mybQ srfD

Genes annotated directly: acts upstream of or within, ISS (6):
med10 cinD-1 med22 med19 spt5 cinD-2

Further genes annotated to more specific terms (11):
- med18 (hypothetical protein)
- DDB_G0270054 (ssDNA-binding transcriptional regulator)
- cdc73 (RNA polymerase II complex component)
- cdk9-2 (CDK family protein kinase)
- med24 (hypothetical protein)
- med7 (hypothetical protein)
- DDB_G0278487 (CDK family protein kinase)
- psmC6 (26S protease regulatory subunit S10B)
- med16 (hypothetical protein)
- DDB_G0275335 (ssDNA-binding transcriptional regulator)
- cdk9-1 (CDK family protein kinase)
